Organism: Drosophila melanogaster
Source: Gene Ontology annotations
Aspect: molecular function
Evidence codes: IBA biological aspect of ancestor; IC inferred by curator; IDA direct assay; IEA electronic annotation; IMP mutant phenotype; IPI physical interaction; ISS sequence or structural similarity; NAS non-traceable author statement; TAS traceable author statement

Genes annotated directly (139):
- abo (abnormal oocyte): enables, IDA PMID:11593026
- Ada3 (transcriptional Adaptor 3): enables, IDA PMID:16428443
- ash1 (absent, small, or homeotic discs 1): enables, IDA PMID:29158494; IEA
- Asx (Additional sex combs): enables, IDA PMID:9477319; IBA
- barr (barren): enables, IDA PMID:11172718; IBA
- BEAF-32 (Boundary element-associated factor of 32kD): enables, IDA PMID:41758946
- bon (bonus): enables, IDA PMID:15545640; IBA
- caly (calypso): enables, IDA PMID:20436459
- Cap-D2 (CAP-D2 condensin subunit): enables, IC PMID:15923665
- Cap-D3 (Chromosome associated protein D3): enables, IDA PMID:24204294
- Cap-H2 (Chromosome associated protein H2): enables, IDA PMID:23821596; IBA
- caz (cabeza): enables, IDA PMID:30209068
- Cdc45 (Cell division cycle 45): enables, IDA PMID:11024168; IBA
- CG12081 (uncharacterized protein): enables, IEA; ISS; IBA
- CG17361 (uncharacterized protein): enables, IDA PMID:41758946
- CG30020 (uncharacterized protein): enables, IDA PMID:41758946
- CG4282 (uncharacterized protein): enables, IDA PMID:41758946
- CG9890 (uncharacterized protein): enables, IDA PMID:33456983
- Charon (charon): enables, IDA PMID:27527593
- Chd1 (Chromodomain-helicase-DNA-binding protein 1): enables, IDA PMID:8692958; IBA
- Clamp (Chromatin-linked adaptor for MSL proteins): enables, IDA PMID:30718365; IEA
- Clk (Clock): enables, IDA PMID:28592698
- CoRest (CoRest): enables, IDA PMID:15306652
- corto (corto): enables, IDA PMID:9463384
- Cp190 (Centrosomal protein 190kD): enables, IDA PMID:30718365; IDA PMID:41758946; IDA PMID:8586650
- CrebA (Cyclic-AMP response element binding protein A): enables, IDA PMID:37144466
- crm (cramped): enables, IDA PMID:9310333; IEA; IBA
- CTCF (CTCF): enables, IDA PMID:41758946
- dre4 (dre4): enables, IDA PMID:17174895
- dwg (deformed wings): enables, IDA PMID:41758946
- e(y)2 (enhancer of yellow 2): enables, IDA PMID:11438676
- e(y)3 (enhancer of yellow 3): enables, IDA PMID:15616585
- ebi (ebi): enables, IDA PMID:16763555
- Elba2 (Early boundary activity 2): enables, IDA PMID:27687115; IEA
- EloC (Elongin C): enables, IDA PMID:24204884
- Elys (elys): enables, IDA PMID:31784359
- Fer2 (48 related 2): enables, IDA PMID:29529025
- fs(1)h (female sterile (1) homeotic): enables, IDA PMID:32382029; IDA PMID:41758946; IBA
- Gcn5 (Gcn5 acetyltransferase): enables, IDA PMID:16428443
- Hcf (Host cell factor): enables, IDA PMID:16428443
- Hers (Histone gene-specific Epigenetic Repressor in late S phase): enables, IEA; IBA
- Hira (hira): enables, IDA PMID:10837127
- Hmr (Hybrid male rescue): enables, IDA PMID:34424906
- HP1b (Heterochromatin Protein 1b): enables, IDA PMID:20857302; IBA
- HP1c (Heterochromatin Protein 1c): enables, IDA PMID:19057646; IBA
- HP1D3csd (Heterochromatin Protein 1D3 chromoshadow domain): enables, ISS PMID:22737079
- HP1e (Heterochromatin Protein 1e): enables, ISS; IBA; ISS PMID:22737079
- HP1Lcsd (Heterochromatin Protein 1L chromoshadow domain): enables, ISS PMID:22737079
- HP6 (Heterochromatin protein 6): enables, IBA; ISS PMID:22737079
- Hr51 (Hormone receptor 51): enables, IDA PMID:28592698
- htk (hat-trick): enables, IDA PMID:31142544
- Ice1 (Interacts with the C terminus of ELL 1): enables, IDA PMID:22195968
- idc (identity crisis): enables, IDA PMID:41758946
- Isha (Insulator su(Hw) mRNA adaptor): enables, IDA PMID:35708663
- Jig (Jig): enables, IDA PMID:37144466
- JMJD5 (Jumonji domain containing 5): enables, ISS; IBA
- kipf (kipferl): enables, IDA PMID:41758946
- kmg (kumgang): enables, IDA PMID:28522526
- l(3)mbt (lethal (3) malignant brain tumor): enables, IDA PMID:35993198; IDA PMID:41758946; IBA
- Lam (Lamin): enables, IDA PMID:10077600; IDA PMID:1527167; IDA PMID:22393432; IDA PMID:25754639; 1 more
- LBR (Lamin B receptor): enables, IDA PMID:15054108
- Lint-O (L(3)mbt interactor in ovarian somatic cells): enables, IDA PMID:35993198; IBA
- Lpt (Lost PHDs of trr): enables, IDA PMID:22569554; IDA PMID:23707261
- M1BP (Motif 1 Binding Protein): enables, IDA PMID:41758946
- mamo (maternal gene required for meiosis): enables, IDA PMID:23876313
- mbo (members only): enables, IDA PMID:20144761
- MEP-1 (MEP-1): enables, IDA PMID:19165147
- Mi-2 (Mi-2): enables, IDA PMID:19165147; IBA
- mle (maleless): enables, IDA PMID:8288132
- mod(mdg4) (modifier of mdg4): enables, IDA PMID:30718365; IMP PMID:7664338
- mof (males absent on the first): enables, IDA PMID:19079572
- MRG15 (MORF-related gene 15): enables, IDA PMID:29158494
- msl-1 (male-specific lethal 1): contributes to, IDA PMID:23084835; IBA | enables, IDA PMID:19079572; IDA PMID:8288132
- msl-2 (male-specific lethal 2): enables, IDA PMID:19079572; IDA PMID:23084835; IDA PMID:7781064
- msl-3 (male-specific lethal 3): enables, IMP PMID:23873939; IDA PMID:7768187
- N (Notch): enables, IDA PMID:16763555
- Ndf (Nucleosome-destabilizing factor): enables, IDA PMID:29759984
- neb (nebbish): enables, TAS PMID:10656772
- Nipped-B (Nipped-B): enables, IDA PMID:17965872; IBA
- Nnk (Nicknack): enables, IDA PMID:41758946
- nsl1 (non-specific lethal 1): enables, IDA PMID:22039099
- Nup107 (Nucleoporin 107kD): enables, IDA PMID:31784359
- Nup154 (Nucleoporin 154kD): enables, IDA PMID:22718353
- Nup93-1 (Nucleoporin 93kD-1): enables, IDA PMID:31784359
- Odj (Oddjob): enables, IDA PMID:41758946
- Orc2 (Origin recognition complex subunit 2): enables, IDA PMID:18955499
- Oxp (Oxpecker): enables, IBA; ISS PMID:22737079
- Pc (Polycomb): enables, IDA PMID:16613483; IDA PMID:21177970; IBA
- Pcl (Polycomblike): enables, IDA PMID:7956837
- PCNA (Proliferating cell nuclear antigen): enables, IDA PMID:17087725; IEA
- PCNA2 (Proliferating cell nuclear antigen 2): enables, IDA PMID:17087725; IEA
- ph-d (polyhomeotic distal): enables, IDA PMID:16613483; IDA PMID:21177970; IBA
- ph-p (polyhomeotic proximal): enables, IDA PMID:16613483; IDA PMID:19478141; IDA PMID:21177970; IBA
- pho (pleiohomeotic): enables, IDA PMID:19478141
- pita (pita): enables, IDA PMID:25342723
- Pof (Painting of fourth): enables, IMP PMID:17318176; IDA PMID:18020713
- polybromo (polybromo): enables, IEA; IBA
- Psc (Posterior sex combs): enables, IDA PMID:21177970
- pzg (putzig): enables, IDA PMID:20685964
- Rcc1 (Regulator of chromosome condensation 1): enables, IDA PMID:12121620
- REPTOR-BP (REPTOR-binding partner): enables, IDA PMID:25920570
- rhi (rhino): enables, IDA PMID:19732946; IDA PMID:36193674; IBA; ISS PMID:22737079
- row (relative of woc): contributes to, IPI with woc PMID:18981478
- Rtel1 (Regulator of telomere elongation helicase 1): enables, IDA PMID:34644293
- SA1 (Stromalin 1): enables, IDA PMID:17965872; ISS; IBA
- Sbf (SET domain binding factor): enables, IDA PMID:17174895
- Sec13 (Secretory 13): enables, IDA PMID:20144761; IMP PMID:20144761
- Sfmbt (Scm-related gene containing four mbt domains): enables, IDA PMID:19478141; IBA
- Sin3A (Sin3A): enables, IDA PMID:25088419
- Skadu (skadu): enables, ISS PMID:22737079
- SMC1 (Structural maintenance of chromosomes 1): enables, IDA PMID:17965872; ISS
- SMC2 (Structural maintenance of chromosomes 2): enables, ISS; IBA
- Smr (Smrter): enables, IDA PMID:16763555
- Spt5 (Spt5): enables, IDA PMID:28213523
- Spt6 (Spt6): enables, IDA PMID:17174895
- stil (stand still): enables, IDA PMID:10101125
- su(Hw) (suppressor of Hairy wing): enables, IDA PMID:30718365; IDA PMID:41758946; IEA
- Su(Tpl) (Suppressor of Triplolethal): enables, IDA PMID:22195968
- Su(var)205 (Suppressor of variegation 205): enables, IMP PMID:17318176; IDA PMID:18020713; IDA PMID:26494711; IBA; 1 more
- Su(var)3-7 (Suppressor of variegation 3-7): enables, IDA PMID:9311988
- Su(var)3-9 (Suppressor of variegation 3-9): enables, IDA PMID:26494711
- SuUR (Suppressor of Under-Replication): enables, IDA PMID:11901119; IDA PMID:12456726; IDA PMID:12644953
- Taf3 (TBP-associated factor 3): enables, IDA PMID:11438666; IDA PMID:11543621; IDA PMID:18367161
- tbrd-1 (testis-specifically expressed bromodomain containing protein-1): enables, IDA PMID:23213453; IBA
- Top2 (Topoisomerase 2): enables, IDA PMID:11172718
- trem (trade embargo): enables, IDA PMID:41758946
- Trf2 (TATA box binding protein-related factor 2): enables, IDA PMID:24958592
- Trl (Trithorax-like): enables, IDA PMID:18367161
- trx (trithorax): enables, IDA PMID:17174895; IDA PMID:21177970
- ttk (tramtrack): enables, IDA PMID:15306652
- uno (univalents only): enables, IDA PMID:33001976
- upSET (upSET): enables, IDA PMID:23177352
- vtd (verthandi): enables, ISS; IBA
- wash (washout): enables, IDA PMID:25754639
- wek (weckle): enables, IDA PMID:41758946; IEA
- woc (without children): contributes to, IPI with row PMID:18981478
- Xrp1 (Xrp1): enables, IDA PMID:30209068
- Zif (Zinc-finger protein): enables, IDA PMID:41758946
- ZIPIC (Zinc-finger protein interacting with CP190): enables, IDA PMID:25342723

Genes annotated directly: enables, IBA (37):
Ada2a, Ada2b, atms, Bap55, brm, CG3430, CG3515, CG3708, CG43295, CG43902, CG8289, Chd3, chm, Chro, Ctf4, E(z), enok, Etl1, Iswi, kis, mil, Mnn1, Nap1, Nlp, Noc3,
Nph, PolA1, SA2, Samuel, Sce, Scm, Set, Su(var)3-3, Taf2, uri, wcy, Wdr82

Genes annotated directly: enables, IEA (15):
CG11247, CG1602, CG3407, CG4496, CG6066, CG6654, Elba1, insv, MTA1-like, Opbp, Orc1, Phs, scrt, Tip60, wge

Genes annotated directly: enables, ISS (6):
- CG13287 (uncharacterized protein)
- Ddx1 (Dead-box-1)
- glu (gluon)
- Prdm13 (PR/SET domain 13)
- sba (six-banded)
- SMC3 (Structural maintenance of chromosomes 3)

Complexes and other annotated entities (6):
- DNA replication factor C complex, elg1 variant: enables, NAS PMID:24204884
- Nuclear meiotic cohesin complex, C2M-SA variant: enables, NAS PMID:27291057
- Nuclear meiotic cohesin complex, SOLO-SUNN variant: enables, NAS PMID:27291057
- Nuclear mitotic cohesin complex: enables, NAS PMID:19308700
- PCNA homotrimer: enables, NAS PMID:10747065
- Polycomb repressive deubiquitinase complex: enables, IDA PMID:30258054

Further genes annotated to more specific terms (89):
- ADD1 (ADD domain-containing protein 1)
- Alh (Alhambra)
- Arp6 (Actin-related protein 6)
- BigH1 (Histone H1 variant BigH1)
- Caf1-55
- CG11504 (uncharacterized protein)
- CG1603 (uncharacterized protein)
- CG31917 (uncharacterized protein)
- CG3491 (uncharacterized protein)
- Chrac-14
- Drep4 (DNA fragmentation factor-related protein 4)
- e(y)2b (enhancer of yellow 2b)
- esc (extra sexcombs)
- escl (escl)
- HIPP1 (HP1 and insulator partner protein 1)
- His1:CG31617 (histone H1)
- His1:CG33801 (histone H1)
- His1:CG33804 (histone H1)
- His1:CG33807 (histone H1)
- His1:CG33810 (histone H1)
- His1:CG33813 (histone H1)
- His1:CG33816 (histone H1)
- His1:CG33819 (histone H1)
- His1:CG33822 (histone H1)
- His1:CG33825 (histone H1)
- His1:CG33828 (histone H1)
- His1:CG33831 (histone H1)
- His1:CG33834 (histone H1)
- His1:CG33837 (histone H1)
- His1:CG33840 (histone H1)
- His1:CG33843 (histone H1)
- His1:CG33846 (histone H1)
- His1:CG33849 (histone H1)
- His1:CG33852 (histone H1)
- His1:CG33855 (histone H1)
- His1:CG33858 (histone H1)
- His1:CG33861 (histone H1)
- His1:CG33864 (histone H1)
- His3:CG31613 (histone H3)
- His3:CG33803 (histone H3)
- His3:CG33806 (histone H3)
- His3:CG33809 (histone H3)
- His3:CG33812 (histone H3)
- His3:CG33815 (histone H3)
- His3:CG33818 (histone H3)
- His3:CG33821 (histone H3)
- His3:CG33824 (histone H3)
- His3:CG33827 (histone H3)
- His3:CG33830 (histone H3)
- His3:CG33833 (histone H3)
- His3:CG33836 (histone H3)
- His3:CG33839 (histone H3)
- His3:CG33842 (histone H3)
- His3:CG33845 (histone H3)
- His3:CG33848 (histone H3)
- His3:CG33851 (histone H3)
- His3:CG33854 (histone H3)
- His3:CG33857 (histone H3)
- His3:CG33860 (histone H3)
- His3:CG33863 (histone H3)
- His3:CG33866 (histone H3)
- Ibf1 (Insulator binding factor 1)
- Ibf2 (Insulator binding factor 2)
- Kdm3 (Lysine demethylase 3)
- MAN1 (MAN1)
- MBD-R2 (MBD-R2)
- Mgtor (Megator)
- mTor (mechanistic Target of rapamycin)
- nclb (no child left behind)
- nej (nejire)
- NSD (Nuclear receptor binding SET domain protein)
- Nup153 (Nucleoporin 153kD)
- Nup50 (Nucleoporin 50kD)
- Nup62 (Nucleoporin 62kD)
- Nup98-96 (Nucleoporin 98-96kD)
- osa (osa)
- p53 (p53)
- piwi (P-element induced wimpy testis)
- Smox (Smad on X)
- sno (strawberry notch)
- SoxN (SoxNeuro)
- Ssrp (Structure specific recognition protein)
- Su(z)12 (Su(z)12)
- Su(z)2 (Suppressor of zeste 2)
- Taf10 (TBP-associated factor 10)
- Taf10b (TBP-associated factor 10b)
- Utx (Utx histone demethylase)
- Wbp2 (WW domain binding protein 2)
- zld (zelda)

GO term: chromatin binding
Binding to chromatin, the network of fibers of DNA, protein, and sometimes RNA, that make up the chromosomes of the eukaryotic nucleus during interphase.
Identifier: GO:0003682
Parent terms: is a binding
Child terms with annotated genes: chromatin DNA binding (92); nucleosome binding (63); euchromatin binding (3); promoter-specific chromatin binding (12)
